Disease: Early-Onset Progressive Encephalopathy with Brain Edema and/or Leukoencephalopathy 1
Species: Homo sapiens
Database: Rat Genome Database disease ontology annotations
Description: An autosomal recessive severe neurometabolic disorder characterized by rapidly progressive neurologic deterioration that is usually associated with a febrile illness. Brain imaging shows multiple abnormalities, including brain edema and signal abnormalities in the cortical and subcortical regions. (OMIM)
Identifier: DOID:9008024
Synonyms: PEBEL1
Parent terms: is a Early-Onset Progressive Encephalopathy with Brain Edema and/or Leukoencephalopathy
Evidence codes: IAGP association of genotype and phenotype

Genes annotated directly (1):
- NAXE (NAD(P)HX epimerase): IAGP from ClinVar; IAGP from OMIM; IAGP from ClinVar PMID:25741868; 2 more
